IRGQ
Homo sapiens, miEAA, NPInter mature

microRNAs (23):
- hsa-miR-1251-5p
- hsa-miR-129-2-3p
- hsa-miR-129-5p
- hsa-miR-136-3p
- hsa-miR-146b-5p
- hsa-miR-152-3p
- hsa-miR-186-3p
- hsa-miR-25-3p
- hsa-miR-331-3p
- hsa-miR-371a-3p
- hsa-miR-485-3p
- hsa-miR-520a-5p
- hsa-miR-520b-3p
- hsa-miR-520c-3p
- hsa-miR-520f-3p
- hsa-miR-532-3p
- hsa-miR-6884-5p
- hsa-miR-6893-3p
- hsa-miR-7153-5p
- hsa-miR-744-3p
- hsa-miR-874-3p
- hsa-miR-92b-3p
- hsa-miR-93-3p
